Set: PMC3673784 F1
Species: Homo sapiens
Database: Enrichr library PFOCR Pathways 2023
Study: PMC3673784
Set type: genes read from a pathway figure of a published paper
Resource: https://pfocr.wikipathways.org/

Genes (15):
- BIRC5 (baculoviral IAP repeat containing 5)
- CER1 (cerberus 1, DAN family BMP antagonist)
- CSNK2A1 (casein kinase 2 alpha 1)
- DVL3 (dishevelled segment polarity protein 3)
- FZD3 (frizzled class receptor 3)
- GSK3B (glycogen synthase kinase 3 beta)
- JUN (Jun proto-oncogene, AP-1 transcription factor subunit)
- MET (MET proto-oncogene, receptor tyrosine kinase)
- SMAD2 (SMAD family member 2)
- SMAD3 (SMAD family member 3)
- TCF4 (transcription factor 4)
- TNKS (tankyrase)
- TNKS2 (tankyrase 2)
- WIF1 (Wnt inhibitory factor 1)
- WNT2B (Wnt family member 2B)
